Gene list: SG in dorsomedial parietal cortex (area 7m)
Species: Homo sapiens
Database: Harmonizome dataset Allen Brain Atlas Prenatal Human Brain Tissue Gene Expression Profiles
Set type: tissue
Association: gene-tissue associations by differential expression of gene across tissues
Measurement: gene expression by microarray

High expression (1642):
KCNA3, CCL14, LCT, APOL5, ANGPTL7, ATF5, PLXNB3, CES1, C1QL3, DLEU2, BHMT2, IFNG, FUT8-AS1, FMOD, CHRM1, SLC7A5, EHMT1, PDZK1IP1, GZMB, LPIN3, TRAF5, LOC440895, IGFL3, PGR, HERPUD1,
TNFRSF10D, GOLGA6L1, CTPS2, ITIH4, PDK3, COL13A1, SLC38A10, ABCA9, SLC4A11, SGPL1, PTK7, FUT4, IL15RA, COL15A1, RAB3IL1, PTGIS, PDZK1, IFITM5, NUDT16, DIPK2B, FPR1, SPATA45, CPA3, ATL3, OSMR,
CA1, SRPX2, JPH1, OR52B4, HIC1, CGAS, EIF5B, CCDC66, GABPB2, FAM78A, ITIH2, ANP32D, OR51E1, GNMT, SERINC5, LIN28B, MUSTN1, NUP98, HERC2P2, ANP32A, TPR, FCER1A, KERA, F9, GPR137,
OR10H3, F2RL1, ZNHIT6, MAP4K2, TNFRSF9, ZBTB41, KIAA1755, SRCAP, NOTCH3, CCDC150, PTGIR, LAMC1, TRIM10, MAP2K3, LILRB5, FBXW4, PCOLCE, TNFRSF10C, RPH3AL, GAB3, NFKBIZ, GIMAP6, FKBP7, EHD2, C5AR1,
FOXL2, SERPIND1, MSI1, FGD6, SLC6A20, SLC22A6, ANP32CP, LARP4, COL6A6, EGFLAM, XPNPEP2, RBPMS, LTB, VASP, H6PD, HYLS1, FYCO1, PLA2R1, IL6ST, SH3TC2, SLC6A13, ELAPOR2, YIF1B, C2orf42, IRAG1,
MYD88, SH3PXD2A, ADGRA2, DPT, TAF15, CCDC187, LACTBL1, SVIL, ANGPTL6, KCTD7, H19, LOC100190986, CCDC178, PDGFRL, COL18A1, CARMN, ACTG2, TWIST2, CASP12, COL3A1, HMCN1, C8orf82, CRABP2, DHRS4L1, KIAA1210,
CNNM2, EGFL8, TFPI2, CCDC134, KLC4, PAPLN, GATA6, ZNF664, MVP, CD52, COL1A2, FOSB, BAGE4, USP49, MYL12A, OMD, TFE3, PDE4D, SCARF1, GUCY2F, COL6A1, PRND, EMILIN1, XIRP1, CD209,
TMC4, SLC13A4, ITGA11, HBD, DDR2, SLC25A34, PAPSS2, SFTA1P, C1S, PEAR1, SCUBE3, ZNF563, FBXW10, COL4A2, RHBDF1, GPX7, TIPE1, KLRK1, CD3D, NR5A2, ALDH1A2, CISH, C1QB, ANP32AP1, CENPO,
CCN4, VCF1, VWF, PDCL3P4, LAMC3, ATP10D, F10, ICAM1, PTGDS, ADAM12, CD164, COL1A1, MS4A6E, MYH9, LRRC32, SLC6A9, TWIST1, FAM170A, IL11RA, TEX14, LOC729305, ICAM2, CD19, SHE, KCNE4,
GPR171, CEMIP2, TRIM38, FNBP1, XAF1, CXCL2, SERPINA11, WDR86-AS1, PDE8A, TMEM51-AS1, WNT6, IQCF6, OGN, LINC00926, UBL4B, FAM3D, ITGBL1, KLF4, HCAR1, BMP5, GTSF1, CDC42EP5, MGC24103, DGCR8, TMEM164,
FOS, SEBOX, MPZL2, FOXC1, RNF212, CMBL, P3H1, EMP1, DMRTC2, IGF2, MRO, STARD9, SOX17, LSP1, TIMELESS, RAI14, DSC1, STON1-GTF2A1L, ZNF252P, DUSP1, GYPA, ACTA2, ACRBP, LOC728613, NAA50,
LOC338620, PLBD1, CTDSPL, MXRA5, TRIM17, C1QTNF7, KCNK6, MLPH, PXDNL, GOLGB1, TGFBR3, CLDN11, CD40, UCMA, STXBP2, NID1, ACCS, AVIL, SLC25A43, RHCE, OLFM4, TXNDC5, LUM, FAM124B, ITLN1,
ZFP36, INSYN2B, KIF1C, APOL2, GIMAP8, MTA1, LY6K, FBXW4P1, COL4A1, MIR155HG, DNASE1L3, F13A1, HMGN5, ABCG2, SDC1, MAK16, LOXL2, S100A4, DPPA2, GZMA, FLT4, SIX1, GJB6, PRRX2, MYOF,
CD248, PLCG1, GIMAP5, STYXL2, SIDT1, PAX4, PLA2G4A, IGLL1, COL6A2, KLK1, OR8G1, ZNF584, P3H3, LINC00689, POMC, JUN, EHF, HIGD1B, TEX101, MRC1, ZNF732, VAMP5, PAMR1, PAXIP1-AS2, TIE1,
C16orf96, KDELR2, TRIM26, WASHC2C, FFAR2, FOXD2, FLJ32742, WNK4, GDF2, ADAMTS14, TACC1, ROR2, ABHD14B, TBX15, KDELR3, RTL10, PRKAA1, MYCT1, ALDH1A3, CSTA, SLC5A1, ABCA4, TNN, CHP2, CMTM7,
ASIP, REXO1L1P, ARFGEF2, ABCC13, FLI1, LPP, SNTB2, EMILIN2, RELN, LEPR, ZNF366, SNORA70, KLF2, PGA3, LINC00312, CEMIP, MAP3K3, OLAH, PLN, ECSCR, CCR5, LSR, SULT1E1, SLC38A11, NSRP1,
GDF15, OLFML3, SSC5D, SERTAD3, PLSCR4, CPZ, DSP, IFITM1, CRYBA4, TGFBR2, CILK1, TMEM132C, LYVE1, EML4, ZNF264, OVCH1, OCRL, LRRN4CL, DSCR10, FBN3, AFAP1L1, RNF144B, GAB2, SNED1, DAB2,
ZNF776, STEAP4, SLC6A4, AFM, GPR75, MYOC, AHSG, MSX1, S100A11, TMEM88, WFIKKN2, PECAM1, FBN1, ARSI, BPI, ZBED3, KDM7A-DT, FABP4, TMEM109, NIBAN1, FSCN3, FCN1, COLEC12, CAVIN1, STK38,
NID2, MRGPRF, LGALS12, C16orf89, FMO5, COPZ2, TCF7, ZG16B, SH3BGRL, APLNR, FARP2, MMP2, AOX1, PXDN, OSR1, MBOAT4, TNFAIP8, CETP, PGGHG, CDK11B, COL14A1, CTSG, PYGM, LIMS3, PPP1R14A,
SFTPA1, GPBAR1, MOSPD1, CASP4, ZNF354C, ID1, ROBO4, MX1, NAG18, TAGLN, SPTA1, COL5A1, CEACAM1, OR8J3, ALPL, HBA1, KRTAP10-3, TMSB10, STAT6, FXYD5, BCL6B, SMCR8, FKBP11, CLDN5, RHBDD1,
COL5A2, YTHDC1, HEXIM1, SLC13A3, GYPB, HYAL2, ITM2A, IFNAR1, CCM2L, CD34, PHLDB2, APOH, FN1, PPP4R1L, CFI, SCARA5, CIMAP1C, FGFRL1, TLR6, ADGRF5, RETN, ATP8B1, ARRDC4, AHNAK, GFRAL,
SLC24A1, GIMAP4, EPB42, IFITM4P, PIDD1, CTSK, FKBP6, CLEC11A, ASF1B, TDRP, BMX, CTHRC1, IFITM2, CXCL1, FBXO24, ESYT2, NRIP2, PIEZO1, C4A, TPM4, CLIC2, NFKBIA, RNASE1, OLFML2A, HBA2,
SPATA31E1, HEMGN, METTL27, JUNB, IL16, MNAT1, WIPI1, CFHR3, CYP17A1, VAV2, PHC3, CFH, CCL2, MIA, GPATCH4, CLEC14A, GSN, ACP5, IL17B, COL16A1, TP63, FNDC1, APLF, BDKRB1, OR8D1,
GFPT2, MICOS10, CCL13, TGM2, MPP1, IFITM3, LCK, TMEM59, CPED1, MPEG1, SLC16A5, RER1, HBM, IL32, ZNF780B, OOEP, ASB9, NAT16, PRELP, LINC01120, AHSP, B4GALT1, SRPX, ZC3H7B, VEGFD,
ATAT1, GIMAP7, C11orf21, TCIRG1, COL7A1, FNDC3A, HBG1, CASP5, FGR, UBE2DNL, UNC45A, FURIN, GAPT, UNC5B, ALAS2, MINDY1, FAM20A, SLC47A1, ZSWIM8, LAT, C20orf202, EIF4E2, CLRN3, CASP10, HTRA3,
CREB3L2, P2RY14, TCEAL8, NCOR1P1, FOXF1, LINC01205, BAZ1B, HBZ, TES, SLC39A9, NRG4, FBLN5, NPBWR1, NR2E3, SYNPO, PLCG2, ESAM, GPR146, CYGB, TPTE2P6, C7, APOBEC2, TMEM71, APOL3, LEKR1,
ADCY4, PIGT, VGLL2, SCGB3A1, C22orf46P, LRG1, OLFML1, ESF1, ANGPTL4, CARD6, PPIC, HBB, GDF11, PIK3R6, KCNK5, SIGLEC11, CYP3A5, ANO9, HSPA12B, TOR4A, HDAC7, CPS1, AGR2, EMCN, OR2AE1,
PCDHGC5, SMIM10, HLA-K, RBPMS2, TSPAN8, ITGAM, LOXL4, PROCR, KLHL6, GIMAP2, PLEKHF1, UMOD, P4HA3, ORAI3, RBM12B, NFE2, MYO5C, KCNK17, STK38L, IL1R1, IDUA, GJB2, LOC100130938, XIRP2, NF1,
ETV3, TNFRSF10A, RBMS2, ASPN, PET100, BCL2L2, PRRX1, NGFR, ANAPC16, UMPS, PRDM6, SLC41A1, CYP4Z2P, RAB11FIP1, SQOR, ACO1, SLC22A14, CHCT1, LINC00545, DHH, SRGN, TMEM176B, TPM1, ZNF503-AS1, EFCC1,
PLA2G4F, LGALS7B, SLC2A1, COLEC11, ALDH1A1, TAMALIN, ELOVL3, MGP, SCUBE2, RIPK3, LDB3, TGFB3, ROR1, FBXO48, RHD, SLC25A37, TM4SF1, TMEM79, CORIN, S1PR4, COL12A1, ZSWIM1, TGFB1I1, HERC2P4, QTRT2,
ICAM3, CD163, NLRP11, CLEC3B, LAMB1, TBX18, CCDC68, JCAD, KRTCAP2, SERPINH1, FLT1, ATP5MC2, HBE1, GON4L, MAP4K4, EFEMP1, NBPF22P, TNFRSF14, SLC26A2, ABCA1, MAMDC2, OLFML2B, EGR1, FKBP10, RNF181,
CLCN1, LINC00671, MYLK, TPCN1, AOPEP, GPR20, PLEKHG2, VEGFC, SLC2A7, SLC7A1, HHIPL2, PMM2, EVA1B, SOD3, CYP3A4, CDNF, C2CD4B, TLR4, EPAS1, LINC01530, ADAMTS4, PTPRB, ZNF321P, REPS2, SOX7,
RRAS, HEYL, MARCO, SSUH2, TNFRSF13C, ITPRIPL2, PLAC8, ARHGAP29, PPARD, A4GALT, GIMAP1, SMAD3, BLVRB, DNMT3A, CALD1, ARNT, ITIH1, LAMA1, CSTF2T, TSLP, NAA60, UBE2H, CAVIN3, ENPP7, FBXO40,
DND1P2, NOP10, LIPC, TMEM204, PLAC9, ITIH5, OR10V1, CARNS1, LAMA2, NDNF, PGM5, AEBP1, ABCC1, MTG2, PTGDR, LRRC70, PRM1, SH3BP4, CSAG3, FCGRT, KDR, SMUG1, OR52H1, RAB7B, DYSF,
KIF24, MR1, GFM1, DBX1, LOC100270746, TLCD5, LAPTM4A, THAP9, C1QTNF6, TENT5C, COL26A1, SIAH2, VPS37A, TNS2, LDLRAP1, NOSTRIN, CTRC, ZNF280A, PCDH18, LRMDA, CYP1B1, SLC52A3, MMRN2, SLCO2B1, ADRB1,
SLC49A3, GNG11, IL3RA, VWA3A, TRIM41, HCG26, CDK11A, TOX2, IFI16, HCST, ATG14, NUPR1, ARHGAP45, PLEKHG7, SPARC, AOC3, SLC36A2, RELL1, SEMA3B, DNM1P35, CPN1, ANGPTL5, KRT1, CRIPTO, USP30,
PADI6, SPATS1, FAP, TMEM236, CAV1, SP100, TMEM80, FMO1, TMEM35B, CCR10, TRARG1, FIRRE, HESX1, TAF12, C1orf54, ASCC1, CNPY2, FBN2, AJM1, HNRNPH3, LOC389033, FRMD6, CLEC10A, TLX1, DOCK2,
OR11H6, PLCD4, GID8, AFF1, TCF7L1, CTSC, CHMP4C, LYL1, TNNT3, ATP1A2, UGT2B28, PALD1, TPSD1, WNT2B, RAB13, OR10K2, CTAGE15, ARHGEF35, GPER1, RBP7, ANGPT2, ZC3H13, ATP2A1, LOC441124, FAM43A,
HECTD4, ACKR3, MYO7A, UGT2B7, MAX, SIGLEC5, FBXW10B, SULT1C2, SPNS2, CD28, LYPD2, FGFR1OP2, PAQR6, KANK4, BTN1A1, RANBP3L, CAVIN2, VESTAR, OR6C65, GMFG, FAXDC2, C16orf86, GARRE1, DCSTAMP, RBM25,
RBM38, GPR4, SLC35D1, ZCCHC3, MYH7B, CPAMD8, SHROOM1, SYCP2, OR4X2, CCDC17, CTSL, A2M, SEPSECS, NEFH, RHOBTB3, TBC1D10C, IER2, MECP2, CYP3A7, GJC3, CSTB, ATP6V0A1, SLC7A11, NXPH4, TRABD2B,
LGALS1, AIM2, IL10, PER2, SLC38A5, TCEAL5, LY75, MGST2, EGFL7, GPX8, ISLR, DEFB130A, CPM, ZC3H8, MS4A6A, DEFB1, SUSD2, EXOC3L4, CCDC59, CRISPLD2, UBA7, TTC24, IL21, MAPK1, FIBCD1,
LOC100287852, ZCCHC24, LINC03122, USP15, DIO2, JAML, MTHFR, HBQ1, ATP8B2, LRRC31, KIR2DL1, CXCL8, SAP18, HSD17B1, ID3, ANTXR2, ENPP6, CYBB, SLC4A1, C20orf203, NOXRED1, FGF23, CD1C, CLEC4A, TBX2,
CEACAM16, CRB3, HLA-H, KIAA1671, SLC25A2, KRT10, NCF2, FCRL1, HLA-DOB, ERAP1, TXNDC2, ARHGAP6, OR2A9P, TRABD2A, SUN3, APOBEC3G, GNGT1, SMAD1, TMEM150A, MIR4435-2HG, TBX1, SPON2, ZNF829, LINC02381, INF2,
IL36G, EHBP1, TTLL2, TAS2R46, UGT2B10, FRMD8, SMAGP, HIBADH, HRC, UGT3A2, FLVCR2, KCNS3, PDLIM1, CLECL1, PLAC8L1, TNFSF10, DZIP1L, GPAT3, ZSCAN25, SAMD10, THSD4, MESTIT1, OR52B6, EVA1A, LILRB1,
LINC00313, AMELY, TXLNB, TRAF3IP3, ANXA4, CFB, TIMP1, COL2A1, VCF2, GLT8D2, SLC16A4, MS4A4A, JAK2, ELN, ARHGAP11A, RGS3, MYOZ3, MFRP, BMS1P4, GXYLT2, SNORD22, MCAM, ADAD2, BNC2, PRSS54,
HRCT1, ARHGEF10, TSLIG3B, PPP1R3B, OR4C15, CSH1, SULT1B1, MSMB, SLC22A3, SLC35A4, MCHR2, UGT8, MAGEA12, TEK, DOCK6, PLTP, MYLK2, HIP1, LAMP1, LOC100287825, SHC1, TMEM37, C2, RAB37, MED13,
LSMEM1, ATP7B, TEP1, NEAT1, ECM1, PROSER2, ESPNL, RAC2, ITGA8, STAP2, NPC2, SIRPB1, TNFSF13, LOC284600, ETS2, CDC50B, ISCU, PRRC2C, AP1G2, YME1L1, BMP1, DRC5, CD93, LOC100240735, RAB11FIP5,
TGFBI, P2RY4, RXFP4, KRT4, WASF2, SCGB1D1, UQCC5, TDRD1, SSR1, C15orf62, NMUR2, BATF2, OR2A20P, LY96, GOLGA2P3Y, ACOX2, TOM1, AP3B1, GPNMB, TBX3, TFF3, CRTAP, FCMR, PTGS1, MYO1B,
ZSCAN29, FGFBP2, HOXC5, H2BC12, FERMT3, MRPS22, GADD45B, PGF, RHOXF1, PPBPP2, CALHM2, ZKSCAN8P1, ARHGEF5, LXN, PGPEP1, PYM1, LOC100131532, LOC100131564, PPDPFL, SERPINF1, RCSD1, ECM2, MEOX2, BEST2, XYLT2,
RNF43, GBP4, USP36, AKR1D1, FLNB, CARD8, CD68, SLC50A1, MATN2, KIN, EHD4, CAV3, ACOXL, NR4A1, LIPT2, VANGL1, C12orf56, AQP4-AS1, LOC100131294, RBL1, NR3C1, ZBTB40, GJA4, CLCN2, FLJ11292,
CCDC71L, RASEF, GPRC5B, TNNI2, CTSS, HHATL, SCP2D1-AS1, PHACTR2, POFUT2, APOBEC3F, INA, ARHGEF38, PRCP, SIRAL2, LAS1L, LBH, ST6GALNAC3, RHBDF2, DKK2, TSSK2, SLC39A8, HBBP1, TEX13B, MYO3B, TMC8,
ANXA2, FHOD1, ASXL2, UACA, KTN1-AS1, RARG, PIKFYVE, PSMC3IP, MLNR, SPINK5, STT3A, EPB41L2, CKM, PCOTH, MYO1H, MYL4, CXCL12, C22orf31, VPS13B, HLA-E, KLK11, HPGD, CA9, OGDH, CD48,
FITM2, JCHAIN, RNF150, FAM135B, ANKRD52, FIP1L1, NKX1-2, PGLYRP4, RTP4, R3HDML, KIF5B, ITGB4, SLC16A6, COL8A1, EFNA1, LINC01346, NCF1, RPS6KA2, APH1B, CEBPD, SLC7A8, INSM2, LAMA4, MNX1-AS1, LRRC66,
TMEM176A, GRM6, TRH, CD74, FKBP5, AMY2A, SLC20A2, HSD3B7, MMP23A, PTGS2, SALL4, SEC61G, FLJ20712, ACTL7A, IL13RA1, HFE, IL4R, SCGB1D2, ZFAND5, LINC00687, TRHR, CYSLTR1, ATF3, ZEB1, ADAP2,
HLA-DOA, CPPED1, ATF6B, IGFBP1, BMP2, TCF12, RBM47, PCP2, ZNF300P1, PZP, IL18R1, MAF, CABLES1, DRAM1, HHEX, SLC9B1P1, AKAP17A, MKRN3, PABPC4L, YBX3, PDE3A, MAGEA2, CALU, ZC3H10, ACTN4,
SLF2, GALR2, FBLN2, CLIC6, TNFRSF1A, KRTAP10-7, NPPC, ATP10A, RAX, LRRC10, NRTN, CLIC4, ZNF555, LOC644762, LPAR6, SERPINB1, WDR59, POFUT4, GALC, PYROXD2, CPB1, IFT70B, OR9G9, TM9SF1, WDFY2,
CACNA1S, DYNC1LI2, RPL23AP32, MSMP, PXN, PRTN3, ADGRG6, SASH3, BMP4, CALML6, DPH3P1, LOC283701, TSR1, RCCD1, ARL4C, C21orf91, UBR2, CYP2F1, TCEA3, IRF2BPL, KRTAP3-1, TNFSF9, ATG10, SLC9B1, BMP6,
SECTM1, C1orf162, WDFY4, FREM1, LOC441601, PWAR5, ARHGAP8, TLR5, MISP, B3GNT9, TSPEAR, GFI1B, PURA, PRKACG, EMP3, TUBB1, GANC, RB1, CA4, OAF, OR4D11, BARHL2, HAPLN3, DCN, OR6K6,
ANP32BP1, HIPK1, ST6GALNAC2, EDN3, PVALB, ZNF585B, ADAMTS9, LSM8, CAPZB, LOC284412, DEPP1, RHOD, CDA, LINC01116, CRABP1, KDM7A, UGT2B17, TMC6, SUCLG2, CLEC2B, RAX2, LIPA, SOCS3, WWTR1, RLN3,
AKAP9, GARIN1B, DNM2, KLK8, HEY2, ANKRD36BP1, DDX27, KIAA0319L, WASL, BCL2L13, ZNF101, GGT6, INPP5B, LOC391722, C1QTNF12, NFYC, EFHD1, ING2, ADGRF5P2, GUCY2D, LGALS9C, TCEANC2, MAP3K11, MSX2, YTHDF1,
KRTAP19-2, RARRES1, MTNAP1, FUCA2, SLC16A6P1, COL6A3, ARHGAP11B, SUPT6H, MAFB, FMC1, PRKCH, CCR1, TMEM95, WIPF1, FGD5, NDUFAF3, ZNF687, ANXA1, CDH23, SORCS3, TRIM52, MAJIN, PF4V1, CRIP1, MMRN1,
MSR1, BLNK, HLA-J, ZNF37BP, PYGO1, TNRC6C, VWA1, CYP3A43, RUNX1, SLC38A4, MROH6, TMEM64, POLD4, PLAAT4, TEAD3, REEP3, ORAI1, OAS2, CKMT2, IGFBP4, TNFAIP3, DEFB128, KLHL41, INTS3, SGCD,
MS4A8, PCCA, SLC7A5P2, COL4A5, MILR1, AADAC, PAGE2, GINM1, LPAR1, HCP5, ZNF731P, RNF149, SEC31B, VMAC, LINC01556, IGLL3P, KCNQ1OT1, ZNF840P, MAS1, WNT8B, LOC393078, TRMT112, TSGA10, FCRL2, USP51,
EGR2, LYST, EDA, CD36, SAPCD1, EZHIP, HJV, RXFP3, SP3, TCN2, CD109, EPOR, RNF217, DEF6, CDKN1C, PHF10, LINC00632, SCN4A, MEOX1, C19orf18, SCARA3, FES, H4C12, ZNF70, SMG1P7,
PLCL1, MUC6, DDX10, CRYBG1, COL4A6, RNASE6, CHST4, DYNAP, TAPT1-AS1, PLEKHF2, RTP3, HLA-G, ERMP1, BMF, RCL1, SLC71A3P, CGNL1, NANOG, CAPN12, WWC3, LEF1, MBD4, MYL9, SPDYE5, TRAM2-AS1,
FBLN1, GGCX, ZNF205, CCDC25, CYP2D6, EFCAB14, SLC25A39, SURF4, SAMD4A, LHFPL7, DDX43, MS4A12, CENATAC, TAMM41, RASIP1, VOPP1, ATOH8
